Disease: scapuloperoneal spinal muscular atrophy
Species: Homo sapiens
Database: Alliance of Genome Resources disease annotations
Description: A motor neuron disease characterized by progressive scapuloperoneal atrophy and weakness, laryngeal palsy, congenital absence of muscles and in some cases developmental abnormalities of the bones that has material basis in heterozygous mutation in the TRPV4 gene on chromosome 12q24.11.
Identifier: DOID:0111552
Synonyms: neurogenic scapuloperoneal amyotrophy, New England type; scapuloperoneal form of spinal muscular atrophy; scapuloperoneal neuronopathy; spinal muscular atrophy, scapuloperoneal form; SPSMA
Parent terms: is a autosomal dominant disease; is a spinal muscular atrophy
Evidence codes: IAGP association of genotype and phenotype

Associated genes (1):
- TRPV4 (transient receptor potential cation channel subfamily V member 4): implicated, IAGP
